# ZBED5 (zinc finger BED-type containing 5)

Organism: Homo sapiens
Source: ChEA3 tissue library, skin
Content: genes co-expressed with the factor in samples of this tissue

Co-expressed genes (300):
RBMXL1, KMT2E, ZNF431, SLC35A3, ZFP14, GLB1L3, LRIG2, LINC02210, IKZF5, TMEM106B, PGAP1, CDC42SE2, DMAC2L, PCF11, MBTD1, PLEKHA1, FAM135A, MSL2, MTHFD2L, ZNG1F, KLF8, FBXW7, ATAD2B, ZRANB2, GABPB2,
ZNF273, ARGLU1, FBXO3, FAM221A, ZBTB43, IQANK1, ZC3H8, NDUFA5, HYCC2, HNRNPH1, ZNF772, KIF21A, RP11-504P24.3, YTHDC1, RCOR3, P2RY1, SIAH1, CLPX, OGA, CNTNAP3B, PPM1B, BRWD3, NIPAL1, VPS36, ZFAND6,
N4BP2L1, SEPSECS, MIER3, TMEM65, FAM153B, PCMTD1, SMIM8, PGGT1B, RNF125, RASSF9, SLC25A30, ZBTB25, REST, TMEM168, SH3BP2, FHIT, ANKRD42, ATF7IP, YTHDC2, EEF1AKMT2, TRIT1, ZC2HC1A, SENP7, ALG13, ARL4A,
ARID4B, WDR5B, SCAI, SRRM1, PANK1, ZNF677, ZMAT1, ZC3H6, RLIG1, ZNF117, SEH1L, MANSC1, PNISR, PDCD4, RAB14, THAP5, CTDSPL2, PPP1R2, C9orf72, CA13, PCMTD2, FAM153A, TFDP2, RAB3D, MAT2B,
HACE1, SHOC2, NEBL, LRRC8B, ZNF681, SUDS3, AFTPH, RPS6KA5, PPP4R3A, PSMG4, GCA, N4BP2L2, PIAS1, NFIA, OCLN, ABHD18, BCL11B, TPRG1, RAB3IP, ARID1B, FRA10AC1, BKGD, H3-3B, POLI, SMIM14,
GAN, ZNF345, LRRC1, YIPF6, SNIP1, TRAPPC6B, C11orf71, RFFL, L3MBTL4, ARHGAP12, MYB, CLCN3, SPATA6L, KRR1, PPIG, FAM204A, LYRM7, CH507-9B2.9, UBN2, TM2D3, NFIB, PEX13, RABGAP1L, CD1A, PRPF38B,
SLC16A10, SLC15A1, INO80D, ZNF224, ANKRD46, EIF4E, AC025335.1, FAM76B, UVSSA, CNTD1, ZNF711, USP42, SHTN1, KDM2B, MPP7, MAP3K1, CNOT6, CTD-2287O16.1, HOOK3, SS18L1, LSM8, RAB6A, HOMER2, BAZ2B, KMO,
OARD1, MKRN1, RMND5A, OTUD7A, SMNDC1, SPAG16, IL33, CLDND1, ATF7IP2, TPD52, TRA2A, SLC71A3P, NAB1, CD9, ZKSCAN3, MAF, SHPRH, RNF149, GRIP1, MDM4, ABI1, AADACL2, PIK3C2B, MRPL42, CBR4,
CLEC2A, USP32P1, ZNF706, SLC22A3, TCERG1, CNOT7, CD1E, HIPK1, RABL2A, BCL11A, CEP83, C1orf210, TMEM68, PRRC1, RP11-437B10.1, MAP4K5, SMARCAD1, GLCCI1, CDC37L1, ZNF793, NGLY1, ACOT13, TSPAN13, ACADL, DDHD2,
CLDN16, PREPL, RASAL2, SLC60A2, CLK1, LSM14A, NAP1L2, CLINT1, TFAP2C, FEM1B, RUFY2, P2RY14, H3-3A, ARFGEF1, RBM25, COIL, EYS, RSBN1L, ZNF548, PPP1R14C, SVIP, HPSE, ARAP2, TRIM33, TULP4,
FGFR2, ZNF280D, PAQR3, ANAPC16, ZBTB34, ZDHHC21, MOB1B, ZNF626, DLG2, RPL23, STYX, POLR2M, MTX3, DCAF17, BMP7, RAB21, GATM, CREB1, ETFBKMT, ARHGEF35, ABO, PTBP2, CLDN8, LMBRD1, MARCHF1,
AFF1, MFSD8, MAP3K2, MOSPD2, AXIN2, CLK4, XK, ENDOU, CPEB3, SNX13, HAL, KATNBL1, ID4, SLC28A3, BTC, RORA, ZNG1A, GPBP1L1, STAU2, GGNBP2, CMTR2, TET3, PPP6C, MYO6, VBP1
